Organism: Mus musculus
Source: PTMsigDB
Category: kinase substrate sites curated by PhosphoSitePlus

Substrates and sites (29):
- Pln (phospholamban): T17; S16
- Ptpra (protein tyrosine phosphatase receptor type A): S204; S180
- Nefl (neurofilament, light polypeptide): S58
- Ano1 (anoctamin 1, calcium activated chloride channel): S673
- Dnm1l (dynamin 1-like): S622
- Camk2a (calcium/calmodulin-dependent protein kinase II alpha): T305; T286; T306
- Il6st (interleukin 6 signal transducer): S780
- Gabbr1 (gamma-aminobutyric acid type B receptor subunit 1): S867
- Crem (cAMP responsive element modulator): S133
- Mcu (mitochondrial calcium uniporter): S91
- Stx3 (syntaxin 3): T14
- Syn1 (synapsin I): S605
- Fosb (Fos B proto-oncogene, AP-1 transcription factor subunit): T149; S27
- Adcy3 (adenylate cyclase 3): S1077
- Pea15a (proliferation and apoptosis adaptor protein 15A): S116
- Grin2b (glutamate receptor, ionotropic, NMDA2B (epsilon 2)): S1303
- Homer2 (homer scaffolding protein 2): S216
- Kif17 (kinesin family member 17): S1029
- Cacna1c (calcium channel, voltage-dependent, L type, alpha 1C subunit): S1545; S1487
- Scn5a (sodium channel, voltage-gated, type V, alpha): S571
- Stmn1 (stathmin 1): S16
- Vim (vimentin): S83
- Homer1 (homer scaffolding protein 1): S117
- Ptk2 (PTK2 protein tyrosine kinase 2): S843
- Itgb1 (integrin beta 1 (fibronectin receptor beta)): T788; T789
- O70468: S410; S47; S210; S25; S282; T50; T380; T290; S302; S307; S105; S273
- Ryr2 (ryanodine receptor 2, cardiac): S2813
- Gria1 (glutamate receptor, ionotropic, AMPA1 (alpha 1)): S849; T858
- Myo5a (myosin VA): S1650

Kinase: CAMK2A/Camk2a
